Organism: Homo sapiens
Source: miEAA, miRTarBase mature

microRNAs (30):
- hsa-miR-548aw
- hsa-miR-504-3p
- hsa-miR-4287
- hsa-miR-548g-5p
- hsa-miR-548x-5p
- hsa-miR-4668-3p
- hsa-miR-3666
- hsa-miR-1468-3p
- hsa-miR-6749-3p
- hsa-miR-6832-3p
- hsa-miR-211-5p
- hsa-miR-4685-3p
- hsa-miR-301b-3p
- hsa-miR-8063
- hsa-miR-6758-3p
- hsa-miR-19b-3p
- hsa-miR-301a-3p
- hsa-miR-548aj-5p
- hsa-miR-6841-3p
- hsa-miR-130b-3p
- hsa-miR-4295
- hsa-miR-130a-3p
- hsa-miR-19a-3p
- hsa-miR-454-3p
- hsa-miR-548f-5p
- hsa-miR-106a-3p
- hsa-miR-4433b-3p
- hsa-miR-502-5p
- hsa-miR-204-5p
- hsa-miR-1915-5p

microRNA set: ODF4
